Organism: Caenorhabditis elegans
Source: WormEnrichr library GO Biological Process 2018
Set type: genes annotated to a Gene Ontology biological process

Genes (12):
- ccz-1 (Vacuolar fusion protein CCZ1 homolog)
- dyn-1 (Dynamin)
- lst-4 (PX domain-containing protein;Sorting nexin lst-4)
- piki-1 (Phosphatidylinositol 3-kinase piki-1)
- rab-14 (Ras-related protein Rab-14)
- rab-5 (small monomeric GTPase)
- rab-7 (Ras-related protein Rab-7a)
- sand-1 (Vacuolar fusion protein MON1 homolog)
- snx-1 (PX domain-containing protein)
- snx-6 (PX domain-containing protein;Sorting nexin/Vps5-like C-terminal domain-containing protein)
- unc-108 (Ras-related protein Rab-2)
- vps-34 (Phosphatidylinositol 3-kinase catalytic subunit type 3)

Set: phagosome maturation involved in apoptotic cell clearance (GO:0090386)
